# SCRT2 (scratch family transcriptional repressor 2)

Organism: Homo sapiens
Source: UniBind robust binding sites
Method: ChIP-seq peaks with a well-placed motif match, within 1000 bases of a transcription start site; from most of the collection's experiments

Genes with a site, most supported first (2476):
C1QTNF12 MIR6726 MIB2 RER1 PRXL2B MEGF6 KCNAB2 CHD5 ZBTB48 ENSG00000238290 MIR34A TMEM201 PIK3CD ENSG00000233268 CTNNBIP1 TNFRSF8 KAZN FBLIM1 HSPB7 FAM131C CPLANE2 CROCCP3 AL137127.1 CAPZB VWA5B1
KIF17 ENSG00000283234 CELA3B CELA3A HTR1D CNR2 RCAN3AS ENSG00000233419 EXTL1 HMGN2 RPS6KA1 LOC124904769 ARID1A KDF1 SYTL1 SDC3 RN7SL371P TINAGL1 ENSG00000229167 HCRTR1 KPNA6 EIF3I LCK ENSG00000278997 TRAPPC3
MAP7D1 INPP5B POU3F1 HEYL MYCL-AS1 GTF2F2P2 ENSG00000215893 HYI HYI-AS1 ERI3 PPIAP36 ENSG00000225447 DMBX1 CYP4A44P MTND2P29 LINC02808 MIR4421 MIR6500 LINC01562 BTF3L4 CC2D1B AL513218.2 GPX7 RNU7-95P IFT25
AL035415.1 USP24 PIGQP1 AC093424.1 ATG4C PGM1 RPL19P3 CACHD1 AK4 PDE4B MIER1 IL23R SSX2IP AC092807.1 LINC01364 RNA5SP52 LRRC8C LRRC8C-DT ENSG00000271949 ENSG00000231613 GFI1 DIPK1A ENSG00000289544 BCAR3 MIR760
AL049796.1 GPR88 ENSG00000228703 KCNC4 KCNA3 Y_RNA MOV10 MRPL57P1 DENND2C VANGL1 MIR320B1 PTGFRN NOTCH2P1 SEC22B NBPF8 RNVU1-28 NUDT17 FMO5 ACP6 ENSG00000232265 NBPF9 CTXND2 ANXA9 KPRP SPRR1B
S100A6 NUP210L IL6R-AS1 UBE2Q1 KCNN3 PBXIP1 GBA1LP RAB25 ENSG00000286073 LINC01704 ENSG00000227295 PEA15-AS1 ENSG00000233691 UFC1 USP21 PPOX ENSG00000290115 MIR5187 AL831711.1 MIR556 SFT2D2 ANKRD36BP1 ENSG00000232959 GORAB GORAB-AS1
ENSG00000231424 PRDX6 PRDX6-AS1 ENSG00000289426 RC3H1 RABGAP1L GPR52 TNN TNR C1orf220 LHX4 CACNA1E LAMC2 NIBAN1 RNF2 GLRX2 NEK7 ENSG00000233827 INAVA PHLDA3 CSRP1 PPFIA4 LRRN2 MIR135B AL445493.3
LAMB3 TRAF3IP3 C1orf74 GARIN4 KCNK2 SLC30A10 BPNT1 MARK1 LINC02817 MIA3 BROX AIDA STUM ENSG00000278180 ENSG00000230005 PRSS38 MIR5008 LINC02809 RNU5A-5P MIR4427 ENSG00000236244 GNG4 MIR4428 ENSG00000289628 AL590483.2
ENSG00000225401 SMYD3 SCCPDH ZMYND11 LOC124902532 PFKP AL356433.1 KLF6 ENSG00000288755 UCN3 PRKCQ PRKCQ-AS1 LINC00707 ENSG00000285988 ENSG00000238266 ENSG00000285845 ENSG00000270811 ITIH5 ENSG00000233990 USP6NL ENSG00000289920 ENSG00000235410 FAM107B ENSG00000182531 C1QL3
AL353576.1 CACNB2 MLLT10 SKIDA1 AL358780.1 ENSG00000229932 KIAA1217 ENKUR MYO3A GAD2 ENSG00000236894 ODAD2 AL390866.1 AL353600.1 ZNF37A ENSG00000283930 LINC00839 ZNF37BP CSGALNACT2 CSGALNACT2-DT RASGEF1A ZNF485 CAP1P2 ENSG00000228426 RNA5SP311
CHAT AC069547.2 AC069079.1 AL355314.1 ENSG00000122872 ZNF365 ENSG00000285837 LOC283045 REEP3 HERC4 PALD1 RNA5SP320 ZSWIM8 AL731568.1 KCNMA1 ENSG00000213513 AL450306.1 ADIRF IFIT1 MIR107 ENSG00000289512 FAF2P1 RAB11AP1 ACSM6 ENTPD1
OPALIN RNA5SP324 LCOR ENSG00000237169 COX15 CUTC ENSG00000285932 SEC31B FGF8 PITX3 RNU6-43P NEURL1 RN7SL524P ENSG00000288933 AFAP1L2 SLC25A18P1 SFXN4 TACC2 FANK1-AS1 INSYN2A GLRX3 ADGRA1 ENSG00000256925 SIGIRR ENSG00000279672
POLR2L TSPAN4 BRSK2 CD81 ENSG00000276105 PGAP2 STIM1 MIR4687 RRM1 C11orf40 RRP8 ILK SYT9 TRIM66 USP47 AC124276.1 COPB1 PSMA1 PDE3B CALCP NCR3LG1 AC124798.2 ENSG00000257043 IGSF22 NAV2
ENSG00000270607 ENSG00000171714 BBOX1 BDNF ENSG00000281880 ENSG00000285283 RCN1 PRRG4 ENSG00000254708 CAT EHF LDLRAD3 AC068205.2 TSPAN18 SLC35C1 ENSG00000289990 PACSIN3 DDB2 SLC43A1 CLP1 FAM111A FAM111A-DT LOC100422399 DTX4 CCDC86
RPLP0P2 FADS2 FADS1 FADS3 LINC02733 LBHD1 UQCC3 PLAAT3 ATL3 SPINDOC RNU6-45P VEGFB AP001453.1 LINC02724 AP005273.2 EHD1 MIR192 MIR6750 DPF2 RNASEH2C TSGA10IP BANF1 EIF1AD GAL3ST3 SLC29A2
NPAS4 RBM4 SPTBN2 LRFN4 LRP5 NDUFA3P2 CCND1 PPFIA1 ENSG00000289074 DHCR7 DHCR7-DT ENSG00000248903 KRTAP5-14P ARHGEF17 ARHGEF17-AS1 PLEKHB1 UCP2 AP003717.4 MIR4696 AP001972.4 SLCO2B1 AP003119.1 NDUFC2 NDUFC2-KCTD14 DLG2
PICALM FZD4-DT ENSG00000254843 CTSC FAT3 SLC36A4 MRE11 ANKRD49 ENSG00000245552 BIRC3 TMEM123 TMEM123-DT PDGFD ZC3H12C CRYAB DIXDC1 DLAT ZBTB16 ENSG00000289230 BACE1 FXYD6-AS1 FXYD6 FXYD6-FXYD2 IL10RA HYOU1
DPAGT1 ENSG00000289124 MCAM AP000866.6 SNX19 GLB1L2 AC007406.5 LOC124902860 ENSG00000243507 KCNA6 ANO2 ENSG00000224906 PIANP PTPN6 STYK1 ENSG00000255790 DUSP16 LMO3 ENSG00000255725 SSPN MRPS35 ENSG00000256377 PTHLH IPO8 AC012673.1
SINHCAF FLJ13224 RESF1 ENSG00000255760 PKP2 GXYLT1 DBX2 ENSG00000257319 SCAF11 RPAP3 ENSG00000257433 VDR AC121338.2 TMEM106C ENSG00000279840 ADCY6 CACNB3 DRC2 RPL32P27 WNT1 FAM186B GPD1 LIMA1 ATF1 SLC11A2
RNU6-574P KRT80 ENSG00000257402 KRT8 SPRYD3 PFDN5 MAP3K12 ATP5MC2 ERBB3 NXPH4 ARHGAP9 MARS1 DPY19L2 TMBIM4 ENSG00000228144 ENSG00000279505 SAXO6 AC020656.2 ENSG00000279530 KCNMB4 PTPRB ENSG00000257302 TSPAN8 CAPS2 AC079362.1
PAWR ENSG00000258048 ACSS3 LINC02458 PLXNC1-AS1 MIR7844 TMCC3 RPL14P4 AMDHD1 LTA4H ENSG00000283422 MIR1827 GAS2L3 STAB2 HSP90B1 MIR3652 UQCC6 ENSG00000277715 TMEM263 CRY1 AC078929.1 MIR619 DAO USP30 ENSG00000256262
ALKBH2 GLTP AC007834.1 HVCN1 ATXN2 ATXN2-AS RASAL1 ENSG00000290033 HRK PRKAB1 PRKAB1-AS1 RPLP0 AC069234.2 ACADS SPPL3 ENSG00000286493 ENSG00000231313 CFAP251 CLIP1 AC027290.1 ENSG00000279334 SCARB1 AC148477.2 ZNF84 ZNF84-DT
TPTE2-AS1 CRYL1 IL17D AL161772.1 ZDHHC20 MICU2 SACS TNFRSF19 MTCO3P2 AMER2 SHISA2 LINC00415 GSX1 POMP MTUS2 FRY STARD13-AS AL139383.1 TRPC4 ENSG00000287477 ENSG00000279025 FREM2 ENSG00000235550 SMIM2-AS1 ENSG00000139656
TSC22D1-AS1 ZC3H13 CPB2-AS1 RB1 RB1-DT FNDC3A AL161421.1 PHF11 KPNA3 AL136301.1 ENSG00000176124 AL158195.1 PRELID3BP2 MRPS31P5 ENSG00000250299 ENSG00000273784 ENSG00000288765 TDRD3 PCDH20 RNY1P5 AL353660.1 SLAIN1 POU4F1 RBM26 ENSG00000226683
GPC6 AL354811.1 TGDS CLYBL ITGBL1 FGF14-IT1 FGF14-AS2 LINC00676 LINC00354 TUBGCP3 MCF2L PCID2 CUL4A TMEM255B RNASE9 SLC39A2 LOC101929718 SALL2 TRAJ43 TRAJ42 TRAJ41 TRAJ32 TRAJ31 ABHD4 AC243965.2
JPH4 PSME1 KHNYN CBLN3 HEATR5A HEATR5A-DT RNU6-8 RPLP0P3 PAX9 FBXO33 PRPF39 PRPF39-DT MIS18BP1 SOS2 LOC105370489 GNPNAT1 GNPNAT1-DT AL352979.4 ENSG00000258993 AL163953.1 LINC02331 SAMD4A Metazoa_SRP AL158801.3 ATG14
KTN1 RTN1 ENSG00000270852 RNU6-597P SYNE2 ZBTB25 ZBTB1 MAX GARIN2 PALS1 PLEKHH1 VTI1B ZFP36L1 ENSG00000289626 AL359317.1 AL133445.3 SRSF5 SMOC1 TTC9 TTC9-DT ENSG00000259115 ENSG00000269945 SIPA1L1 PSEN1 EIF2B2
AF111169.1 IRF2BPL AC007686.3 ENSG00000284959 AL136040.2 STON2 ENSG00000258675 ENSG00000258743 GALC AL162171.1 ENSG00000283627 RNU7-30P CCDC197 SERPINA10 SERPINA1 ENSG00000289541 LOC124903372 ENSG00000259084 ENSG00000275033 TUNAR AK7 CYP46A1 MIR6764 AL163974.1 ENSG00000225746
RTL1 AL137779.1 CINP TECPR2 TNFAIP2 ENSG00000259717 ENSG00000289917 RNU7-160P KIF26A ENSG00000258748 ENSG00000289840 INF2 PACS2 IGHV7-34-1 ENSG00000228966 ENSG00000253820 IGHVIII-67-2 IGHVIII-67-4 IGHV3-72 GABRB3 ENSG00000248334 GOLGA8M ENSG00000289209 LCIIAR TJP1
AC022613.2 LINC02352 SLC12A6 ENSG00000261559 LINC01852 TSLIG3B AC022929.2 ENSG00000259389 RPLP0P10 AC020658.2 CHST14 C15orf62 AC020661.4 PLA2G4B ENSG00000260490 UBR1 TMEM62 ELL3 SERF2 SQOR ENSG00000259572 FGF7 DTWD1 FAM227B SLC27A2
LYSMD2 TMOD2 RNU6-90P ATOSA DNAAF4 DNAAF4-CCPG1 PRTG NEDD4 ENSG00000289948 AC084781.1 RORA AC009560.1 VPS13C ENSG00000259251 ENSG00000291297 FBXL22 ENSG00000239465 RPL9P25 SALRNA2 THSD4 CT62 AC064799.2 CCDC33 TMEM266 LINGO1-AS1
CHRNB4 ENSG00000261303 LOC646938 ZFAND6 CEMIP AP3B2 SNHG21 AC105339.6 FSD2 WHAMM ADAMTSL3 ENSG00000259683 ENSG00000230373 ENSG00000291260 WDR73 NTRK3 LINC01586 MIR1179 HAPLN3 TICRR MESP1 ENSG00000280377 ZNF710-AS1 U7 IDH2
ENSG00000259685 AC116903.1 ENSG00000251209 LUNAR1 CHSY1 METTL26 RHOT2 AC009041.3 SSTR5 PRSS29P TSR3 GNPTG LINC00254 ENSG00000289722 SYNGR3 AC005606.2 PKD1-AS1 DNASE1L2 AC009065.1 ABCA17P ENSG00000279520 PDPK1 ENSG00000260565 BICDL2 ZNF263
ZNF75A NAA60 ENSG00000263212 SLX4 AC005736.2 ENSG00000288935 TMEM114 USP7 TXNDC11 ENSG00000262420 SYT17 ENSG00000280265 TMC5 ABCA15P AC005632.3 UBFD1 EARS2 ZKSCAN2 ZKSCAN2-DT CLN3 ENSG00000261832 CDIPT DOC2A AC012645.4 CTF1
ORAI3 HSD3B7 KAT8 AC135050.5 PRSS36 COX6A2 AC026471.5 AHSP MYLK3 HDIP1 ENSG00000261725 GPT2 DNAJA2 DNAJA2-DT N4BP1 ENSG00000289119 BRD7 AC007493.2 TOX3 AKTIP AC007496.1 IRX5 ENSG00000289307 AC109462.1 OGFOD1
NUDT21 MT4 NLRC5 AC023825.2 ENSG00000279019 CCDC102A LOC388282 USB1 ZNF319 MMP15 GINS3 AC009118.2 CDH11 RNA5SP428 TK2 AC010542.4 CMTM3 CMTM4 AC018557.3 CES4A CBFB TRADD FBXL8 CARMIL2 TSNAXIP1
RANBP10 NRN1L DUS2 DDX28 NQO1 NQO1-DT FCSK IL34 TAT-AS1 MARVELD3 AC009097.2 PHLPP2 AC009097.4 ENSG00000279591 ZFHX3 FA2H LOC100506281 BCAR1 TMEM170A ENSG00000261717 ENSG00000291051 GABARAPL2 NUDT7 VAT1L LINC01227
ATMIN ENSG00000279294 ENSG00000279681 CMIP HSBP1 ENSG00000288849 SLC38A8 MBTPS1 ENSG00000260018 HSDL1 DNAAF1 AC022165.1 USP10 ENSG00000280419 AC105429.1 JPH3 LOC124903750 CDH15 ANKRD11 VPS9D1-AS1 VPS9D1 ZNF276 DOC2B ABR CRK
METTL16 TRPV3 ZNF232 ZNF232-AS1 SMIM48 WSCD1 LOC105371509 MIR324 TMEM95 AC026954.3 CHRNB1 SOX15 TP53 RNF227 RNF222 USP43 GAS7 AC005703.2 LRRC75A PLD6 MIR6778 AC025627.1 SPECC1 ENSG00000266009 SYPL1P2
LYRM9 ENSG00000266202 SLC13A2 NUFIP2 ABHD15 RNF135 AC138207.4 RAB11FIP4 COPRS LRRC37B ENSG00000264300 AC005899.8 ASIC2 ENSG00000267648 TAF15 RDM1 SRCIN1 MIR4734 AC006449.6 PPP1R1B ORMDL3 LRRC3C AC090844.2 MIR6867 RNA5SP441
KRT20 KRT40 KRTAP4-7 KRTAP4-9 KRTAP4-12 KRTAP4-6 KRTAP4-5 KRTAP4-4 KRTAP4-2 KRTAP9-1 ENSG00000248807 KRTAP9-2 KRTAP9-3 KRTAP9-4 KRTAP9-9 KRTAP9-6 ENSG00000229351 KRTAP9-7 KLHL11 RNU6-287P GJC1 ENSG00000289024 LINC02210 RPRML ENSG00000291209
MYL4 ITGB3 ENSG00000259753 SCRN2 AC018521.6 ENSG00000244649 LINC03057 SPOP ITGA3 PICART1 RSAD1 HLF C17orf67 SCPEP1 MSI2 MIR4736 SEPTIN4-AS1 RAD51C ENSG00000267318 LOC100996660 AC025048.7 RPL32P32 MRC2 LOC107985020 AC005821.2
TEX2 ENSG00000266155 ENSG00000272346 ENSG00000280299 RGS9 AXIN2 ENSG00000271587 ENSG00000264630 AC006947.1 CACNG5 AMZ2 AC005332.4 ENSG00000290793 ARSG ENSG00000278972 LINC01497 KCNJ2 KCNJ2-AS1 ENSG00000228639 LINC01152 ENSG00000234721 GPRC5C SLC25A19 MIR6785 LLGL2
SMIM5 SEPTIN9 LINC01987 TMEM235 LINC01993 TIMP2 ENSG00000279339 ENPP7 CBX8 ENSG00000289689 SLC26A11 SGSH AC139149.1 AC129510.2 UTS2R YES1 AP000894.4 ENSG00000266575 MYL12B MYL12-AS1 TGIF1 MTCL1 GACAT2 ENSG00000267292 ENSG00000267199
RNMT MIMS1 RNA5SP451 AC011731.1 LAMA3 RN7SL97P ENSG00000228835 SLC14A1 ST8SIA5-DT ENSG00000279354 RPLP0P11 TCF4 GRP CCBE1 AC010776.2 BCL2 KDSR KDSR-DT HMSD DSEL DSEL-AS1 TMX3 GALR1 C2CD4C GZMM
PRSS57 AC005379.1 ARHGAP45 CSNK1G2 JSRP1 ENSG00000252408 MFSD12 AC005786.2 AC005523.2 ZNRF4 SAFB2 ENSG00000269546 ZNF358 MIR6792 ZNF561-AS1 ICAM4 KRI1 TMED1 C19orf38 RN7SL192P BEST2 FARSA-AS1 BRME1 CC2D1A RFX1
AC022098.4 PALM3 PKN1 EPHX3 MED26 ENSG00000141979 USE1 BST2 BISPR MAP1S RPL18A PDE4C SUGP1 MAU2 ZNF85 ZNF431 ZNF100 ZNF43 ZNF724 SLC25A1P5 AC005616.1 VSTM2B-DT SLC7A10 RN7SL150P ZNF568
RYR1 ENSG00000268243 TMEM91 ENSG00000255730 ENSG00000291001 ERF ENSG00000268643 LINC03078 ENSG00000283525 ERCC1 DMPK RSPH6A SYMPK CCDC8 GNG8 BBC3 MEIS3 LIG1 ZSWIM9 EMP3 MAMSTR LOC105372432 PLEKHA4 AC011450.1 GFY
CPT1C KCNC3 NR1H2 POLD1 SPIB SHANK1 LIM2 ENSG00000268889 ZNF616 ZNF808 ZNF83 LOC122539214 ZNF321P ZNF813 ZNF331 TTYH1 ENSG00000267265 RDH13 AC020922.3 RPL28 SHISA7 ZFP28 ZFP28-DT ZNF543 ZNF773
ZNF418 ERVK3-1 SLC27A5 CHMP2A RSAD2 ENSG00000236008 MBOAT2 AC093904.1 IAH1 LOC105373418 ATP6V1C2 KCNF1 GREB1 MIR4429 SMC6 GEN1 KCNS3 WDR35 WDR35-DT PUM2 HS1BP3 AC012506.1 ENSG00000279526 ITSN2 ADCY3
EFR3B ASXL2 TMEM214 EIF2B4 SNX17 NRBP1 LINC01460 PPP1CB LOC100505774 ALK SRD5A2 AL133245.1 AL133243.1 LINC00486 LOC100271832 STRN EIF2AK2 SULT6B1 CEBPZOS RNU6-939P CDC42EP3 PIRAT1 ENSG00000235848 RNU6-951P RPLP0P6
CDKL4 ENSG00000236533 LINC01914 LINC02898 EML4-AS1 ENSG00000286796 PREPL CAMKMT ENSG00000278957 ENSG00000276229 ENSG00000277809 AC017006.1 EPCAM MSH6 SPTBN1 RTN4 MTIF2 PNPT1 LOC100129434 ENSG00000213486 LINC00309 LINC02579 GKN1 GMCL1 AC016700.3
SNRPG TIMCC AC022201.2 TGFA-IT1 ENSG00000235035 ENSG00000231386 TEX261 ENSG00000258881 ENSG00000234896 DYSF TET3 ENSG00000257800 SLC4A5 DCTN1 RTKN LBX2 AUP1 HTRA2 LOXL3 ENSG00000276362 FOXI3 MRPS5 TMEM127 AC021188.1 ENSG00000273265
SEMA4C CRACDL TSGA10 AC079447.1 C2orf15 LIPT1 ENSG00000273155 LONRF2 IL1R1 IL18R1 ENSG00000234177 ENSG00000289498 AC108058.1 AC018802.2 SULT1C2 NPHP1 BCL2L11 SLC20A1 ENSG00000237753 ENSG00000234997 ZNG1B DDX18 C1QL2 PTPN4 RPS17P7
RNU4ATAC ENSG00000265451 ENSG00000229173 SMPD4 MZT2B SMPD4BP MZT2A LYPD1 NCKAP5-AS2 MGAT5 ENSG00000234645 EPC2 KIF5C ENSG00000286335 LYPD6 RIF1 RPRM NR4A2 RBMS1 MIR4785 SLC38A11 AC019197.1 GALNT3 SCN7A LRP2
METTL5 ENSG00000227176 ENSG00000213981 GAD1 AC007405.2 ENSG00000234061 ITGA6 ENSG00000232788 AC016737.1 OLA1 ENSG00000280414 CHRNA1 ATP5MC3 HOXD13 ENSG00000237380 PDE11A CCDC141 SESTD1 MIR1258 PDE1A DNAJC10 AKAP19 HIBCH INPP1 CAVIN2
ENSG00000233766 HSPE1 HSPD1 HSPE1-MOB4 TYW5 MAIP1 CFLAR-AS1 RN7SL753P FAM117B ICA1L ENSG00000225216 ZDBF2 ENSG00000237892 CCNYL1 UNC80 ACADL LOC102724849 IGFBP5 ENSG00000233143 BCS1L ZNF142 TTLL4 NHEJ1 DNAJB2 RN7SKP213
SGPP2 AP1S3 COL4A4 COL4A3 CCL20 LOC124907995 AC017104.6 ENSG00000277986 DIS3L2 USP40 LOC101927896 ERFE HES6 AC145625.2 GPC1 RNPEPL1 KIF1A NSFL1C AL117335.1 SIRPA TGM3 DDRGK1 RPS21P7 TRMT6 MCM8
ENSG00000286235 TMX4 ENSG00000229766 ENSG00000182621 BFSP1 GAPDHP53 LOC284798 NANP ZNF337-AS1 ENSG00000236542 ENSG00000226465 DEFB123 RNU6-384P AL110115.2 MYLK2 CHMP4B ZNF341-AS1 AL031668.1 ENSG00000235214 EIF6 ENSG00000204183 RPL37P1 CPNE1 SRC BLCAP
TGM2 SLC32A1 SNHG35 LPIN3 MYBL2 FITM2 RIMS4 PABPC1L SDC4 LOC107987282 RNU6ATAC38P OCSTAMP RNA5SP486 KCNB1 DPM1 BCAS1 AURKA CSTF1 VAPB GNAS ENSG00000225806 NELFCD ENSG00000285091 PRELID3B ENSG00000228340
CDH4 CDH4-AS1 ADRM1 LAMA5 NKAIN4 COL20A1 LOC100130587 PTK6 FNDC11 LIME1 ENSG00000268858 MIR99AHG AP001172.2 MRPL39 ADAMTS5 MAP3K7CL KRTAP6-1 CFAP298 CFAP298-TCP10L OR7E23P LINC01690 OLIG2 ENSG00000189089 AP000697.1 B3GALT5
MIR6814 AP001625.2 TMEM97P1 KRTAP12-1 AP001505.1 ADARB1 SLC19A1 PCBP3 ENSG00000260924 ENSG00000289481 CLTCL1 UFD1 CDC45 DGCR8 LRRC74B ENSG00000206145 ENSG00000290799 YPEL1 PPM1F ENSG00000227710 IGLV5-45 PRAME PRAME-AS ATP5PFP2 AP000345.3
AC253536.3 ADORA2A CRYBB3 CRYBB2 ENSG00000231933 MN1 ZNRF3 ENSG00000280968 TBC1D10A SEC14L6 SLC35E4 ENSG00000237977 HMGXB4 MB MTCO2P20 MTCO1P20 MTCYBP34 APOL4 GALR3 MIR6820 ENSG00000286144 AL021707.8 SUN2 AL022318.1 ENSG00000229999
MIR378I LINC01315 SULT4A1 PARVG TBC1D22A BRD1 CRBN ENSG00000275981 LMCD1 AC034187.1 OR7E122P AC022007.1 VGLL4 ENSG00000225275 RAF1 ENSG00000290072 FGD5P1 XPC LSM3 AC090952.2 FGD5 CAPN7 ANKRD28 GALNT15 RFTN1
THRB ENSG00000228791 RARB LRRC3B ENSG00000225386 CMC1 OSBPL10-AS1 GPD1L CMTM8 AC097639.1 ENSG00000290076 ACVR2B-AS1 AC009743.1 CTNNB1 ENSG00000271192 ENSG00000232455 RN7SL145P FYCO1 ENSG00000288717 CCDC12 NBEAL2 PTPN23 DHX30 CDC25A ENSG00000228350
DAG1 RNF123 MST1 MON1A ENSG00000207922 GNAI2 MANF ENSG00000288988 PCBP4 PPM1M TWF2 IL17RD DENND6A DENND6A-DT WDR53P1 PDHB PTPRG FRMD4B FOXP1 LOC105377155 EIF4E3 LINC00877 AC134508.1 CHMP2B RIOX2
COL8A1 TOMM70 LNP1 ABI3BP ENSG00000242573 NECTIN2P1 SLC35A5 RMP64 NEPRO-AS1 DNAJB1P2 GRAMD1C ZDHHC23 AC128687.2 QTRT2 CCDC191 ZBTB20 ZBTB20-AS4 GPR156 BTNL12P STXBP5L AC072026.2 EAF2 IQCB1 ILDR1 KALRN
HEG1 YTHDF3P1 ALDH1L1 ALDH1L1-AS2 CHST13 ENSG00000288769 TPRA1 ABTB1 EFCC1 H1-10 ENSG00000248916 EFCAB12 COL6A5 CPNE4 PCCB DBR1 NMNAT3 LRRC78P RNF7 ENSG00000285558 PAQR9 SLC9A9 DIPK2A ENSG00000279320 GYG1
ENSG00000241985 SERP1 SELENOT MED12L IGSF10 LOC102724289 CCNL1 IQCJ-SCHIP1 SEC62 FHL1P1 FNDC3B ANAPC15P2 PEX5L SOX2 ENSG00000289435 ATP11B ENSG00000240063 VWA5B2 EHHADH MIR5588 NMRAL2P DNAJB11 TBCCD1 SNORD2 AC112907.3
ENSG00000223803 FLJ42393 LINC01972 LINC01968 PPP1R2 AC069213.1 TNK2 ENSG00000224614 DLG1 MIR922 ZNF721 ABCA11P ENSG00000289983 FGFRL1 SPON2 TACC3 ZFYVE28 AL121750.1 CRMP1 JAKMIP1-DT WFS1 MAN2B2 MRFAP1L2 LINC02482 TBC1D14
AC097382.3 TADA2B CFAP184-OT1 SH3TC1 CPZ WDR1 RNA5SP155 ENSG00000289865 RAB28 FGFBP1 PROM1 TAPT1 TAPT1-AS1 ENSG00000283219 KCNIP4 ENSG00000250039 RBPJ TBC1D1 AC108471.3 RBM47 LIMCH1 AC108050.1 ENSG00000285454 ATP8A1 ENSG00000260519
LNX1 CRACD SPMAP2L NPFFR2 ADAMTS3 PPBPP1 CXCL1 CXCL3 PPBPP2 EREG SEPTIN11 ENSG00000289586 RASGEF1B TMEM150C ENSG00000250677 RMP24P1 ARHGAP24 AFF1 C4orf36 HERC5 TIGD2 GPRIN3 SNCA SNCA-AS1 METAP1
DDIT4L DDIT4L-AS1 SLC39A8 ARHGEF38 ENSG00000250522 CYP2U1 CYP2U1-AS1 COL25A1 COL25A1-DT PITX2 SNHG8 SNORA24 SEC24D SYNPO2 ENSG00000249002 FGF2 HSPA4L NDUFC1 NAA15 ENSG00000290022 CLGN ELMOD2 MIR3139 OTUD4 EDNRA
RN7SL254P NR3C2 LRBA GUCY1A1 PDGFC ENSG00000250622 GLRB ETFDH C4orf46 PPID SMIM31 PALLD CBR4 ENSG00000251445 ENSG00000289249 LINC02275 SPATA4 AC108169.1 LOC112268472 WWC2 WWC2-AS2 TRAPPC11 RWDD4 AC074194.1 ENPP6
ENSG00000227765 LINC02363 IRF2 IRF2-DT AC099343.4 CASP3 LINC01093 MIR4455 SLC25A4 SNX25 CFAP97 FAM149A FAT1 ENSG00000248925 PDCD6 PDCD6-AHRR LINC01511 LINC02226 MIR4458HG AC091965.1 ENSG00000279075 DNAH5-AS1 OTULIN OTULIN-DT FBXL7
RETREG1-AS1 TAF11L14 ENSG00000248693 RNU6-760P NPR3 ENSG00000250886 CAPSL CAPSL-DT GDNF ENSG00000249071 EGFLAM-AS1 SELENOP ENSG00000249286 ENSG00000224993 PARP8 ENSG00000289056 AC008808.1 LINC02106 ENSG00000280159 AC022431.1 PDE4D SREK1 LINC02219 OCLN RN7SL153P
TNPO1 ARHGEF28 ENSG00000271714 IQGAP2 ZBED3 ZBED3-AS1 AC108482.1 ENSG00000254170 RPL7P24 TMEM161B TMEM161B-DT PCBP2P3 ENSG00000276426 MCTP1 FER LOC285638 ENSG00000258864 KCNN2 CCDC112 ARL14EPL COMMD10 ENSG00000271918 PPIC ENSG00000249996 ENSG00000242814
LINC02240 GRAMD2B MARCHF3 FBN2 ISOC1 ENSG00000249421 MINAR2 CHSY3 CDC42SE2 FNIP1 ENSG00000273217 ACSL6 ENSG00000281938 LINC02863 IRF1 SEPTIN8 ENSG00000250244 PITX1-AS1 MACROH2A1 SMIM32 TRPC7 NME5 RPL7P19 CTNNA1 LRRTM2
IGIP PCDHB1 AC244517.4 FCHSD1 DPYSL3 SPINK1 AFAP1L1 ENSG00000241907 SYNPO SPARC ATOX1 HAND1 CLINT1 ENSG00000249738 FABP6 ENSG00000270612 ATP10B AC011363.1 FOXI1 ENSG00000254328 BOD1 CPLX2 CEP192P1 AC139493.2 MXD3
PROP1 PHYKPL MGAT1 TRIM7 AC008443.4 DUSP22 AL356130.1 LOC102723944 GMDS GMDS-DT ENSG00000270504 ECI2-DT ENSG00000216307 ENSG00000237716 DDERMMAL ENSG00000260239 PPP1R3G AL136361.1 ENSG00000238221 TFAP2A ERVFRD-1 PHACTR1 GFOD1 CD83 ENSG00000285639
AL353152.2 JARID2 JARID2-AS1 DTNBP1 ENSG00000216364 STMND1 KIF13A ENSG00000283408 LNC-LBCS CDKAL1 RIPOR2 CMAHP HFE H3C9P BTN3A2 ENSG00000217539 ZSCAN16 ENSG00000286819 Z98745.2 TRIM27 OR2J2 ENSG00000251608 TRIM10 DHX16 C6orf15
CSNK2B GPANK1 ENSG00000263020 C2 ENSG00000229596 MIR7159 GRM4 FKBP5 BNIP5 ENSG00000285888 MDGA1 BTBD9 TFEB DNPH1 DLK2 SLC29A1 NFKBIE CLIC5 ADGRF4 PGK2 LOC101927020 FBXO9 LOC128031835 LRRC1 ENSG00000146147
ENSG00000216347 DST ENSG00000231441 ENSG00000220483 AL606923.2 ADGRB3 ENSG00000219881 OGFRL1 HTR1B PGM3 RWDD2A SNHG5 SNORD50B MANEA MANEA-DT ENSG00000216378 SIM1 QRSL1 OSTM1 NR2E1 FOXO3 SMPD2 PPIL6 FIG4 AK9
GPR6 LINC02880 ENSG00000244158 RFX6 NKAIN2 TPD52L1 AKAP7 SLC2A12 ENSG00000287413 AL049552.1 AHI1 AHI1-DT PDE7B-AS1 ENSG00000216519 MAP7 MAP7-AS1 SLC35D3 ENSG00000234147 ENSG00000229017 PHACTR2 STX11 ESR1 RGS17 MIR1273C NOX3
ARID1B SYNJ2 SERAC1 GTF2H5 OSTCP1 IGF2R AL109933.5 QKI ENSG00000270419 TBXT LNCDAT RNASET2 AL136099.1 AL009176.1 LOC102724511 LOC105378153 GET4 CHLSN FSCN1 C1GALT1 NXPH1 ARL4A HDAC9 ITGB8 ITGB8-AS1
ENSG00000285592 SP4 DNAH11 RNU6-1103P MIR148A ENSG00000288962 SKAP2 HOTAIRM1 ENSG00000274396 ENSG00000274864 ENSG00000276771 ENSG00000277694 AC004080.17 CPVL CHN2 AC004593.2 PRR15 ENSG00000223813 MTURN LOC105375216 ENSG00000196295 ELMO1 EPDR1 ENSG00000225992 ENSG00000175741
CDK13 ENSG00000259826 MPLKIP SUGCT HECW1-IT1 STK17A LINC00957 ENSG00000285596 ENSG00000290758 AEBP1 OGDH SNORA9 SNORA5B SNORA5C SNORA5A C7orf57 ZPBP ENSG00000287521 VOPP1 ENSG00000223475 ZNF680 RABGEF1 AC027644.3 AUTS2 STX1A
CLDN3 CLDN4 MIR590 RHBDD2 POR MIR4651 RPL7AP43 ENSG00000233491 CACNA2D1 AC079760.1 AKAP9 GNGT1 PPP1R9A ENSG00000228751 ENSG00000237160 LMTK2 BHLHA15 TECPR1 BAIAP2L1 TMEM130 ENSG00000272752 SH2B2 ENSG00000270249 FBXL13 ARMC10
DNAJC2 PSMC2 LHFPL3 NAMPT BCAP29 AC004839.2 SLC26A4 ENSG00000233705 ENSG00000231210 WNT2 KCND2 CPED1 CADPS2 ENSG00000289345 SPAM1 TMEM229A GRM8 TSPAN33 UBE2H AC016831.6 CHCHD3 RNU6-92P LRGUK AKR1B1 CREB3L2-AS1
TRIM24 ATP6V0A4 KIAA1549 TAS2R3 TRBV13 TRBV29-1 AC245427.1 EZH2 ATP6V0E2 ATP6V0E2-AS1 RNU6-604P PAXIP1 PAXIP1-DT MNX1-AS2 ENSG00000229435 AC004908.1 AF233439.2 PPP1R3B ENSG00000248538 FAM167A-AS1 LOC729732 ENSG00000284613 PSD3 FGF17 DMTN
DPYSL2 PNMA2 MIR4288 SARAF AC044849.1 DCTN6 POFUT3 ENSG00000219491 AC087623.3 LINC03042 AC069120.1 ASNSP1 ENSG00000289275 ENSG00000286878 SULF1 TRAM1 LACTB2-AS1 GDAP1 IL7 ENSG00000285744 LOC124902076 TPD52 ENSG00000253677 ZFAND1 CHMP4C
RALYL E2F5 AC011773.1 ENSG00000260493 RIPK2 PARAIL OSGIN2 DECR1 SLC26A7 RUNX1T1 TRIQK NDUFAF6 SDC2 MATN2 ENSG00000253217 SNX31 PABPC1 ZNF706 ENSG00000253320 BAALC KCNV1 MAL2 COL14A1 HAS2 AC016405.2
CYP11B1 CYP11B2 MROH6 ENSG00000255050 SACK1H IQANK1 SLC52A2 CATSPERQ ENSG00000271698 AF235103.3 ZNF16 DOCK8 DOCK8-AS1 PLPP6 KDM4C DMAC1 MPDZ AL162386.2 PES1P2 ZDHHC21 TTC39B SAXO1 RRAGA RIGI TOPORS
TZMP1 ENSG00000288684 LOC105376020 SUGT1P1 ARID3C ENSG00000279608 FANCG CCDC107 RMRP HRCT1 RNF38 AL512604.3 EBLN3P ENSG00000255872 PGM5 PIP5K1B SMC5 ENSG00000268364 ENSG00000289163 LOC101927234 RASEF AL499602.1 GKAP1 LOC124900638 AL353743.2
KIF27P2 ENSG00000287750 SEMA4D NFIL3 MTCO3P29 MTATP6P29 NINJ1 ENSG00000158169 ZNF367 CORO2A TBC1D2 NR4A3 STX17 ENSG00000255145 MSANTD3 CT70 FKTN FKTN-AS1 ZNF483 GNG10 SUSD1 ENSG00000225513 KIAA1958 ENSG00000230185 FBXW2
B3GALT9 PHF19 TRAF1 RBM18 MRRF RABGAP1 ENSG00000286718 LMX1B LMX1B-DT DPM2 LCN2 SLC27A4 LINC01503 PRRX2-AS1 ENSG00000289933 AIF1L ENSG00000226987 SNORD62A UCK1 SETX RALGDS DBH-AS1 LINC02247 GPSM1 LCN10
CCDC183 NPDC1 ENTPD2 ENSG00000236394 LRRC26 EHMT1 CD99P1 MIR6089 LINC03112 ENSG00000279413 CNKSR2 LOC124905258 DDX3X MAOB ZNF674-AS1 ZNF674 ENSG00000288759 SUV39H1 PQBP1 TIMM17B DGKK AL158055.1 AC233976.1 NUDT11 GSPT2
TSR2 ENSG00000288739 ENSG00000234570 AR EDA GDPD2 NONO NHSL2 RTL5 CITED1 JPX ENSG00000274430 ENSG00000276784 SLC16A2 UPRT ENSG00000215105 MIR361 SYTL4 TMSB15B ENSG00000231728 ENSG00000288597 ZCCHC18 FAM199X LONRF3 PGRMC1
ENSG00000234564 SMARCA1 OCRL APLN RAP2C HPRT1 RPL36AP54 SMIM10L2B SMIM10L2A SLC9A6 GPR101 AC244197.2 GABRE GABRQ LOC124905237 PNMA5 ENSG00000234200 PNMA6F TREX2 ATP2B3 FLNA AC245140.3 RPL10 AC245140.2 GAB3
SNORA56
